resistance to chemicals: increased (ketoconazole)
Candida albicans SC5314, Candida Genome Database phenotype annotations

Parent terms: is a resistance to chemicals: increased

Genes whose perturbation gives this phenotype (12):
- ERG11 (sterol 14-demethylase): unspecified, unknown ploidy, classical genetics PMID:9527767
- ERG3 (C-5 sterol desaturase): gain of function, heterozygous diploid, classical genetics, FLC MIC 8 ug/ml, KTC MIC 0.125 ug/ml, ITC MIC 0.125 ug/ml, VRC MIC 0.125 ug/ml,, POS MIC 0.0625 ug/m PMID:34037478; gain of function, heterozygous diploid, classical genetics, KTC MIC 0.125 ug/ml, ITC MIC 0.0625 ug/ml, VRC MIC 0.0625 ug/ml,, POS MIC 0.125 ug/ml PMID:34037478; gain of function, heterozygous diploid, classical genetics, KTC MIC 0.0625 ug/ml, ITC MIC 0.0625 ug/ml, VRC MIC 0.0625 ug/ml,, POS MIC 0.0625 ug/ml PMID:34037478
- FCR1 (Fcr1p): null, homozygous diploid, classical genetics PMID:9864335
- GUP1 (O-acyltransferase): null, homozygous diploid, classical genetics PMID:20843317
- PMP3: null, homozygous diploid, classical genetics, decreased survival of mice infected by null mutant strain and then treated with ketoconazole PMID:39342747
- POL32 (DNA polymerase delta subunit): null, homozygous diploid, classical genetics PMID:36601868
- RCH1 (Rch1p): null, homozygous diploid, classical genetics PMID:22530691
- ROA1 (Roa1p): null, homozygous diploid, classical genetics PMID:29158264; null, homozygous diploid, classical genetics PMID:26975389
- SDH8: null, homozygous diploid, classical genetics PMID:39403939
- SLA1 (cytoskeletal protein-binding protein): null, homozygous diploid, classical genetics PMID:39464835
- TOP2 (DNA topoisomerase 2): null, homozygous diploid, classical genetics PMID:20223895
- UPC2 (Upc2p): overexpression, heterozygous diploid, classical genetics PMID:15855491
